Organism: Homo sapiens
Source: Gene Ontology annotations
Aspect: biological process
Evidence codes: IBA biological aspect of ancestor; IEA electronic annotation; IMP mutant phenotype; ISS sequence or structural similarity

Genes annotated directly (4):
- RPUSD4 (RNA pseudouridine synthase D4): involved in, IMP (occurs in mitochondrial matrix) PMID:27974379
- NOP10 (NOP10 ribonucleoprotein): involved in, IBA
- NHP2 (NHP2 ribonucleoprotein): involved in, ISS; IBA
- DKC1 (dyskerin pseudouridine synthase 1): involved in, IBA; IEA

Further genes annotated to more specific terms (6):
GAR1, NAF1, RPUSD1, RPUSD2, RPUSD3, TSR3

GO term: rRNA pseudouridine synthesis
The intramolecular conversion of uridine to pseudouridine in an rRNA molecule.
Identifier: GO:0031118
Parent terms: is a rRNA modification; is a pseudouridine synthesis
Child terms with annotated genes: snoRNA guided rRNA pseudouridine synthesis (4); enzyme-directed rRNA pseudouridine synthesis (6)
